Organism: Homo sapiens
Source: Enrichr library Jensen DISEASES (part 3 of 4)
Set type: genes associated with a disease
Resource: http://diseases.jensenlab.org/

Genes, continued:
MTHFD2, MTHFR, MTIF2, MTM1, MTMR1, MTMR10, MTMR11, MTMR12, MTMR14, MTMR2, MTMR3, MTMR4, MTMR6, MTMR7, MTMR8, MTMR9, MTNAP1, MTNR1B, MTO1, MTOR, MTPAP, MTR, MTRES1, MTREX, MTRF1,
MTRR, MTSS1, MTSS2, MTTP, MTUS1, MTUS2, MTX1, MTX3, MUC1, MUC12, MUC13, MUC15, MUC16, MUC17, MUC19, MUC2, MUC20, MUC21, MUC3A, MUC4, MUC5B, MUC6, MUC7, MUCL3, MUL1,
MUM1, MUSK, MUTYH, MVP, MX1, MX2, MXD1, MXI1, MXRA5, MYADM, MYB, MYBBP1A, MYBL1, MYBL2, MYBPC1, MYBPC2, MYBPC3, MYBPH, MYCBP2, MYCBPAP, MYCL, MYCN, MYCT1, MYEF2, MYF5,
MYF6, MYH1, MYH10, MYH11, MYH13, MYH14, MYH15, MYH2, MYH3, MYH4, MYH6, MYH7, MYH7B, MYH8, MYH9, MYL1, MYL4, MYLIP, MYLK, MYLK2, MYLK3, MYLK4, MYNN, MYO10, MYO15A,
MYO16, MYO18A, MYO18B, MYO19, MYO1A, MYO1B, MYO1C, MYO1D, MYO1E, MYO1F, MYO1G, MYO1H, MYO3A, MYO3B, MYO5A, MYO5B, MYO5C, MYO6, MYO7A, MYO7B, MYO9A, MYOC, MYOCD, MYOD1, MYOF,
MYOM1, MYOM2, MYOM3, MYORG, MYOT, MYOZ1, MYOZ2, MYPN, MYRF, MYRIP, MYSM1, MYT1, MYT1L, MZF1, N4BP1, N4BP2, N4BP2L2, NAA11, NAA15, NAA16, NAA25, NAA30, NAA35, NAALAD2, NAALADL1,
NAALADL2, NAB1, NAB2, NACA, NACA2, NACAD, NACC1, NADK, NADSYN1, NAE1, NAGK, NAGLU, NAGPA, NALCN, NALF1, NALF2, NAMPT, NAMPTP1, NANS, NAP1L1, NAP1L2, NAP1L3, NAP1L4, NAPEPLD, NARS1,
NARS2, NAT1, NAT10, NAT8, NAV1, NAV2, NAV3, NBAS, NBEA, NBEAL1, NBEAL2, NBN, NBPF10, NBPF12, NBPF14, NBPF3, NBPF9, NBR1, NCAM1, NCAM2, NCAN, NCAPD2, NCAPD3, NCAPG, NCAPH,
NCAPH2, NCBP1, NCBP3, NCDN, NCEH1, NCF2, NCF4, NCK2, NCKAP1, NCKAP1L, NCKAP5, NCKAP5L, NCKIPSD, NCOA1, NCOA2, NCOA3, NCOA4, NCOA5, NCOA6, NCOA7, NCOR1, NCOR2, NCR1, NCR2, NCS1,
NCSTN, NDC1, NDC80, NDEL1, NDN, NDNF, NDRG1, NDRG2, NDRG3, NDST1, NDST2, NDST3, NDST4, NDUFA10, NDUFA9, NDUFAF1, NDUFAF4, NDUFS1, NDUFV1, NEB, NEBL, NECAB2, NECTIN1, NECTIN3, NECTIN4,
NEDD1, NEDD4, NEDD4L, NEDD9, NEFH, NEFM, NEGR1, NEIL1, NEK1, NEK10, NEK11, NEK2, NEK3, NEK4, NEK5, NEK7, NEK9, NELFA, NELFB, NELFCD, NELL1, NELL2, NEMF, NEMP1, NEO1,
NES, NET1, NETO1, NETO2, NEU2, NEU4, NEURL1, NEURL4, NEUROD1, NEUROD4, NEUROD6, NEUROG3, NEXMIF, NEXN, NF1, NF2, NFASC, NFAT5, NFATC1, NFATC2, NFATC2IP, NFATC3, NFATC4, NFE2, NFE2L1,
NFE2L2, NFE2L3, NFIA, NFIB, NFIC, NFIL3, NFIX, NFKB1, NFKB2, NFKBID, NFKBIE, NFKBIL1, NFKBIZ, NFRKB, NFS1, NFU1, NFX1, NFXL1, NFYC, NGB, NGEF, NGF, NGFR, NGLY1, NHERF4,
NHLRC2, NHLRC3, NHS, NHSL1, NHSL2, NHSL3, NIBAN1, NIBAN2, NIBAN3, NID1, NID2, NIF3L1, NIFK, NIM1K, NIN, NINL, NIPA2, NIPAL3, NIPAL4, NIPBL, NISCH, NIT2, NKAIN3, NKAP, NKAPL,
NKD1, NKRF, NKTR, NKX2-2, NKX3-1, NKX6-1, NLE1, NLGN1, NLGN2, NLGN3, NLGN4X, NLGN4Y, NLK, NLRC4, NLRC5, NLRP1, NLRP10, NLRP11, NLRP12, NLRP13, NLRP14, NLRP2, NLRP3, NLRP4, NLRP5,
NLRP6, NLRP7, NLRP8, NLRP9, NLRX1, NMBR, NMD3, NME7, NME8, NME9, NMT1, NMT2, NMUR1, NMUR2, NNMT, NNT, NOA1, NOBOX, NOC2L, NOC3L, NOC4L, NOCT, NOD1, NOD2, NODAL,
NOL10, NOL11, NOL4, NOL4L, NOL6, NOL8, NOL9, NOLC1, NOM1, NOMO1, NOMO2, NONO, NOP14, NOP2, NOP53, NOP56, NOP58, NOP9, NOS1, NOS1AP, NOS2, NOS3, NOTCH1, NOTCH2, NOTCH2NLA,
NOTCH3, NOTCH4, NOVA1, NOX1, NOX3, NOX4, NOX5, NPAP1, NPAS1, NPAS2, NPAS3, NPAS4, NPAT, NPBWR1, NPC1, NPC1L1, NPEPPS, NPFFR2, NPHP1, NPHP3, NPHP4, NPHS1, NPL, NPLOC4, NPNT,
NPR1, NPR2, NPRL3, NPSR1, NPTN, NPTX1, NPVF, NPY1R, NPY2R, NPY4R, NPY5R, NR0B1, NR1D1, NR1D2, NR1H3, NR1H4, NR1I2, NR1I3, NR2C1, NR2C2, NR2F1, NR2F2, NR3C1, NR3C2, NR4A1,
NR4A2, NR4A3, NR5A2, NR6A1, NRAP, NRAS, NRBP1, NRCAM, NRDC, NRDE2, NRF1, NRG1, NRG2, NRG3, NRIP1, NRK, NRP1, NRP2, NRROS, NRSN2, NRXN1, NRXN2, NRXN3, NSD1, NSD2,
NSD3, NSF, NSFL1C, NSG1, NSMAF, NSMCE1, NSMCE2, NSMF, NSRP1, NSUN2, NSUN6, NSUN7, NT5C1A, NT5C1B, NT5C3A, NT5C3B, NT5DC3, NT5E, NTF3, NTF4, NTM, NTMT2, NTN1, NTN3, NTN4,
NTNG1, NTNG2, NTRK1, NTRK2, NTRK3, NTSR1, NTSR2, NUAK1, NUAK2, NUBP1, NUCB1, NUCB2, NUCLEOLIN, NUDCD1, NUDT1, NUDT12, NUDT14, NUDT6, NUF2, NUFIP1, NUFIP2, NUGGC, NUMA1, NUMB, NUMBL,
NUP107, NUP133, NUP153, NUP155, NUP160, NUP188, NUP205, NUP210, NUP210L, NUP214, NUP35, NUP37, NUP42, NUP43, NUP54, NUP58, NUP62, NUP85, NUP88, NUP93, NUP98, NUTM1, NUTM2F, NUTM2G, NVL,
NWD1, NWD2, NXF1, NXN, NXPE1, NXPE3, NXPE4, NXPH1, NXPH2, NYAP1, NYAP2, NYNRIN, NYX, OAS1, OAS2, OAS3, OASL, OBI1, OBSCN, OBSL1, OCA2, OCLN, OCRL, ODAD1, ODAD2,
ODAD3, ODC1, ODF1, ODF2, ODF2L, ODR4, OFD1, OGA, OGDH, OGDHL, OGFOD3, OGFR, OGFRL1, OGT, OIT3, OLA1, OLFM1, OLFM2, OLFM3, OLFM4, OLFML1, OLFML2A, OLFML2B, OMA1, OMD,
ONECUT1, ONECUT2, OPA1, OPCML, OPHN1, OPN1LW, OPN1SW, OPN4, OPN5, OPRD1, OPRK1, OPRM1, OPTC, OPTN, OR10A2, OR10A3, OR10A4, OR10A6, OR10A7, OR10AG1, OR10C1, OR10G3, OR10G4, OR10G7, OR10G8,
OR10G9, OR10H1, OR10H2, OR10H3, OR10H4, OR10H5, OR10J1, OR10J3, OR10J5, OR10K1, OR10K2, OR10P1, OR10Q1, OR10R2, OR10S1, OR10T2, OR10V1, OR10W1, OR10X1, OR10Z1, OR11G2, OR11H1, OR11H12, OR11H4, OR11H6,
OR11L1, OR12D2, OR12D3, OR13A1, OR13C3, OR13C4, OR13C5, OR13C8, OR13C9, OR13D1, OR13F1, OR13H1, OR14A16, OR14C36, OR14I1, OR14J1, OR1A1, OR1A2, OR1B1, OR1D2, OR1E1, OR1F1, OR1G1, OR1I1, OR1J2,
OR1J4, OR1K1, OR1L1, OR1L3, OR1L8, OR1M1, OR1N2, OR1S1, OR1S2, OR2A12, OR2A14, OR2A25, OR2A5, OR2AE1, OR2AG1, OR2AG2, OR2AK2, OR2AT4, OR2B11, OR2B2, OR2B3, OR2B6, OR2C1, OR2C3, OR2D2,
OR2D3, OR2F2, OR2G2, OR2G3, OR2G6, OR2H1, OR2J2, OR2J3, OR2L13, OR2L2, OR2L3, OR2L8, OR2M2, OR2M3, OR2M4, OR2M5, OR2M7, OR2T1, OR2T11, OR2T12, OR2T2, OR2T27, OR2T3, OR2T33, OR2T34,
OR2T4, OR2T6, OR2T8, OR2W1, OR2W3, OR2Y1, OR2Z1, OR3A1, OR3A2, OR4A15, OR4A16, OR4A47, OR4A5, OR4C11, OR4C12, OR4C13, OR4C15, OR4C16, OR4C3, OR4C46, OR4C6, OR4D1, OR4D10, OR4D11, OR4D2,
OR4D5, OR4D6, OR4D9, OR4E2, OR4F15, OR4F6, OR4K1, OR4K13, OR4K14, OR4K15, OR4K2, OR4K5, OR4L1, OR4M1, OR4M2, OR4N2, OR4N4, OR4N5, OR4P4, OR4Q3, OR4S1, OR4S2, OR4X1, OR4X2, OR51A2,
OR51A4, OR51A7, OR51B2, OR51B4, OR51B5, OR51B6, OR51D1, OR51E1, OR51E2, OR51F1, OR51F2, OR51G1, OR51G2, OR51I1, OR51I2, OR51M1, OR51Q1, OR51S1, OR51T1, OR51V1, OR52A1, OR52A5, OR52B2, OR52B4, OR52B6,
OR52D1, OR52E2, OR52E4, OR52E6, OR52E8, OR52H1, OR52I1, OR52I2, OR52J3, OR52K1, OR52K2, OR52L1, OR52M1, OR52N1, OR52N2, OR52N4, OR52N5, OR52R1, OR52W1, OR56A1, OR56A3, OR56A4, OR56B4, OR5A1, OR5A2,
OR5AC2, OR5AK2, OR5AN1, OR5AP2, OR5AR1, OR5AS1, OR5B12, OR5B17, OR5B2, OR5B21, OR5B3, OR5C1, OR5D13, OR5D14, OR5D16, OR5D18, OR5F1, OR5H1, OR5H14, OR5H15, OR5H2, OR5H6, OR5I1, OR5J2, OR5K1,
OR5K2, OR5K3, OR5L1, OR5L2, OR5M1, OR5M10, OR5M11, OR5M3, OR5M8, OR5M9, OR5P2, OR5P3, OR5T1, OR5T2, OR5T3, OR5V1, OR5W2, OR6A2, OR6B1, OR6B2, OR6B3, OR6C1, OR6C2, OR6C4, OR6C6,
OR6C65, OR6C68, OR6C70, OR6C75, OR6C76, OR6F1, OR6K2, OR6K3, OR6K6, OR6M1, OR6N1, OR6N2, OR6P1, OR6Q1, OR6S1, OR6T1, OR6X1, OR6Y1, OR7A5, OR7C1, OR7D2, OR7D4, OR7E24, OR7G1, OR7G2,
OR8A1, OR8B12, OR8B2, OR8B3, OR8B4, OR8B8, OR8D1, OR8D2, OR8D4, OR8H1, OR8H2, OR8H3, OR8I2, OR8J1, OR8J3, OR8K1, OR8K3, OR8K5, OR8U1, OR8U3, OR9A2, OR9A4, OR9G1, OR9G4, OR9I1,
OR9K2, OR9Q1, OR9Q2, ORAI2, ORC1, ORC2, ORC3, ORC4, ORC5, OS9, OSBP, OSBP2, OSBPL10, OSBPL11, OSBPL1A, OSBPL2, OSBPL3, OSBPL5, OSBPL6, OSBPL7, OSBPL8, OSBPL9, OSCP1, OSGEP, OSGIN1,
OSGIN2, OSMR, OSTN, OTC, OTOA, OTOF, OTOG, OTOGL, OTOL1, OTOP1, OTOP2, OTOP3, OTP, OTUD3, OTUD4, OTUD5, OTUD6A, OTUD6B, OTUD7A, OTUD7B, OTULINL, OTX1, OTX2, OVCH1, OVGP1,
OVOL2, OXCT1, OXNAD1, OXR1, OXSM, OXSR1, OXTR, P2RX1, P2RX2, P2RX3, P2RY1, P2RY10, P2RY11, P2RY12, P2RY13, P2RY14, P2RY2, P2RY4, P2RY6, P2RY8, P3H1, P3H2, P3H3, P4HA1, P4HA2,
P4HA3, P4HTM, PA2G4, PAAF1, PABPC1, PABPC1L, PABPC3, PABPC4, PABPC4L, PABPC5, PACC1, PACRG, PACRGL, PACS1, PACS2, PACSIN2, PADI1, PADI3, PADI4, PAF1, PAFAH1B1, PAFAH1B2, PAFAH2, PAH, PAICS,
PAIP1, PAK1, PAK2, PAK3, PAK4, PAK5, PAK6, PALB2, PALD1, PALLD, PALM2AKAP2, PALMD, PALS1, PALS2, PAM, PAMR1, PAN2, PAN3, PANK2, PANK3, PANK4, PANX1, PANX2, PANX3, PAOX,
PAPLN, PAPOLA, PAPOLB, PAPOLG, PAPPA, PAPPA2, PAPSS1, PAPSS2, PAQR5, PAQR8, PAQR9, PARD3, PARD3B, PARG, PARM1, PARN, PARP1, PARP10, PARP11, PARP12, PARP14, PARP15, PARP16, PARP2, PARP3,
PARP4, PARP6, PARP8, PARP9, PARPBP, PARS2, PARVB, PARVG, PASD1, PASK, PATJ, PATL1, PATZ1, PAX1, PAX2, PAX3, PAX4, PAX5, PAX6, PAX7, PAX8, PAX9, PAXBP1, PAXIP1, PBDC1,
PBLD, PBRM1, PBX1, PBX3, PBXIP1, PC, PCARE, PCBP1, PCBP3, PCCA, PCCB, PCDH1, PCDH10, PCDH11X, PCDH11Y, PCDH12, PCDH15, PCDH17, PCDH18, PCDH19, PCDH20, PCDH7, PCDH8, PCDH9, PCDHA1,
PCDHA10, PCDHA11, PCDHA12, PCDHA13, PCDHA2, PCDHA3, PCDHA4, PCDHA5, PCDHA6, PCDHA7, PCDHA8, PCDHA9, PCDHAC1, PCDHAC2, PCDHB1, PCDHB10, PCDHB11, PCDHB12, PCDHB13, PCDHB14, PCDHB15, PCDHB16, PCDHB2, PCDHB3, PCDHB4,
PCDHB5, PCDHB6, PCDHB7, PCDHB8, PCDHGA1, PCDHGA10, PCDHGA11, PCDHGA12, PCDHGA2, PCDHGA3, PCDHGA4, PCDHGA5, PCDHGA6, PCDHGA7, PCDHGA8, PCDHGB1, PCDHGB2, PCDHGB4, PCDHGB6, PCDHGB7, PCDHGC3, PCDHGC4, PCDHGC5, PCED1A, PCED1B,
PCF11, PCGF6, PCID2, PCIF1, PCK1, PCK2, PCLO, PCM1, PCMTD1, PCMTD2, PCNT, PCNX1, PCNX2, PCNX3, PCNX4, PCOLCE2, PCSK1, PCSK2, PCSK4, PCSK5, PCSK6, PCSK7, PCSK9, PCYOX1, PCYT1A,
PCYT1B, PDAP1, PDCD10, PDCD11, PDCD2, PDCD6IP, PDE10A, PDE11A, PDE12, PDE1A, PDE1B, PDE1C, PDE2A, PDE3A, PDE3B, PDE4A, PDE4B, PDE4C, PDE4D, PDE4DIP, PDE5A, PDE6A, PDE6B, PDE6C, PDE7A,
PDE7B, PDE8A, PDE8B, PDE9A, PDGFC, PDGFD, PDGFRA, PDGFRB, PDHA1, PDHA2, PDIA4, PDIA5, PDILT, PDK1, PDK3, PDK4, PDLIM3, PDLIM5, PDLIM7, PDP1, PDP2, PDPN, PDPR, PDS5A, PDS5B,
PDSS1, PDSS2, PDYN, PDZD11, PDZD2, PDZD4, PDZD7, PDZD8, PDZD9, PDZRN3, PDZRN4, PEAK1, PEAR1, PEDS1, PEDS1-UBE2V1, PEG3, PELI1, PELI2, PELI3, PELO, PELP1, PENK, PEPD, PER1, PER2,
PER3, PES1, PEX1, PEX12, PEX19, PEX2, PEX26, PEX3, PEX5, PEX5L, PEX6, PFAS, PFKFB1, PFKFB3, PFKM, PFKP, PGAP1, PGAP2, PGAP3, PGAP4, PGAP6, PGBD1, PGBD2, PGBD3, PGBD4,
PGBD5, PGC, PGD, PGK1, PGK2, PGLYRP2, PGLYRP3, PGLYRP4, PGM1, PGM2L1, PGM3, PGM5, PGPEP1L, PHACTR1, PHACTR2, PHACTR3, PHACTR4, PHAF1, PHB1, PHC1, PHC2, PHC3, PHEX, PHF10, PHF12,
PHF19, PHF2, PHF20, PHF20L1, PHF21A, PHF21B, PHF23, PHF24, PHF3, PHF6, PHF7, PHF8, PHGDH, PHIP, PHKA1, PHKA2, PHKB, PHKG1, PHKG2, PHLDA1, PHLDB1, PHLDB2, PHLDB3, PHLPP1, PHLPP2,
PHOSPHO2, PHOX2B, PHRF1, PHTF1, PHTF2, PHYH, PHYHIP, PHYHIPL, PI15, PI16, PI4K2A, PI4K2B, PI4KA, PI4KB, PIAS1, PIAS2, PIAS3, PIAS4, PIBF1, PICALM, PICK1, PIDD1, PIEZO1, PIEZO2, PIGC,
PIGG, PIGK, PIGN, PIGO, PIGR, PIGS, PIGT, PIGV, PIGW, PIGZ, PIK3AP1, PIK3C2A, PIK3C2B, PIK3C2G, PIK3C3, PIK3CA, PIK3CB, PIK3CD, PIK3CG, PIK3R1, PIK3R2, PIK3R3, PIK3R4, PIK3R5, PIKFYVE,
PILRA, PIM1, PIM2, PIP4K2A, PIP4P1, PIP4P2, PIP5K1A, PIP5K1B, PIP5K1C, PIP5KL1, PIPOX, PISD, PITPNM1, PITPNM2, PITPNM3, PITRM1, PITX1, PIWIL1, PIWIL2, PIWIL3, PIWIL4, PJA1, PJA2, PJVK, PKD1,
PKD1L1, PKD2, PKD2L1, PKD2L2, PKDCC, PKDREJ, PKHD1, PKHD1L1, PKLR, PKM, PKN1, PKN2, PKN3, PKNOX1, PKNOX2, PKP1, PKP2, PKP3, PKP4, PLA1A, PLA2G3, PLA2G4A, PLA2G4C, PLA2G4D, PLA2G4F,
PLA2G6, PLA2G7, PLA2R1, PLAAT5, PLAG1, PLAGL1, PLAGL2, PLAT, PLAU, PLAUR, PLB1, PLBD1, PLCB1, PLCB2, PLCB3, PLCD1, PLCD4, PLCE1, PLCG1, PLCG2, PLCH1, PLCH2, PLCL1, PLCL2, PLCXD2,
PLCXD3, PLCZ1, PLD1, PLD2, PLD3, PLD5, PLEC, PLEK, PLEKHA2, PLEKHA3, PLEKHA4, PLEKHA5, PLEKHA6, PLEKHA7, PLEKHA8, PLEKHF2, PLEKHG1, PLEKHG2, PLEKHG3, PLEKHG4, PLEKHG4B, PLEKHG5, PLEKHG6, PLEKHG7, PLEKHH1,
PLEKHH2, PLEKHH3, PLEKHM1, PLEKHM2, PLEKHM3, PLEKHO1, PLEKHO2, PLEKHS1, PLG, PLIN1, PLIN2, PLIN3, PLIN4, PLK1, PLK2, PLK4, PLOD1, PLOD2, PLOD3, PLP1, PLPP3, PLPP4, PLPPR1, PLPPR4, PLPPR5,
PLS1, PLS3, PLSCR1, PLSCR2, PLSCR4, PLTP, PLVAP, PLXDC1, PLXDC2, PLXNA1, PLXNA2, PLXNA3, PLXNA4, PLXNB1, PLXNB3, PLXNC1, PLXND1, PM20D1, PM20D2, PMEL, PMEPA1, PMFBP1, PML, PMPCA, PMPCB,
PMS1, PMS2, PMVK, PNISR, PNKD, PNLDC1, PNLIP, PNLIPRP1, PNLIPRP3, PNMA2, PNMA5, PNMA8A, PNMA8B, PNN, PNPLA1, PNPLA3, PNPLA5, PNPLA6, PNPLA7, PNPLA8, PNPT1, POC1B, POC5, PODN, PODXL,
PODXL2, POF1B, POFUT2, POFUT3, POFUT4, POGK, POGLUT1, POGLUT2, POGLUT3, POGZ, POLA1, POLB, POLD1, POLD2, POLDIP3, POLE, POLG, POLG2, POLH, POLI, POLK, POLL, POLM, POLN, POLR1A,
POLR1B, POLR1F, POLR1G, POLR2A, POLR2B, POLR3A, POLR3B, POLR3C, POLR3D, POLR3E, POLRMT, POM121, POM121L12, POM121L2, POMGNT1, POMGNT2, POMT1, POMT2, PON1, PON3, POP1, POPDC1, POPDC3, POR, PORCN,
POSTN, POT1, POTEC, POTED, POTEE, POTEF, POTEG, POU1F1, POU2F1, POU2F2, POU3F2, POU3F4, POU4F1, POU4F2, POU4F3, POU6F1, POU6F2, PPA1, PPA2, PPAN, PPAN-P2RY11, PPARD, PPARG, PPARGC1A, PPARGC1B,
PPAT, PPEF1, PPEF2, PPFIA1, PPFIA2, PPFIA3, PPFIBP1, PPFIBP2, PPHLN1, PPID, PPIG, PPIL4, PPIP5K1, PPIP5K2, PPL, PPM1A, PPM1B, PPM1D, PPM1E, PPM1J, PPM1K, PPM1L, PPME1, PPOX, PPP1CB,
PPP1R10, PPP1R12A, PPP1R12C, PPP1R13B, PPP1R13L, PPP1R15A, PPP1R15B, PPP1R16A, PPP1R16B, PPP1R17, PPP1R21, PPP1R26, PPP1R36, PPP1R3A, PPP1R3C, PPP1R3D, PPP1R3F, PPP1R7, PPP1R8, PPP1R9A, PPP2CA, PPP2R1A, PPP2R1B, PPP2R2A, PPP2R2B,
PPP2R2D, PPP2R3A, PPP2R3C, PPP2R5A, PPP2R5B, PPP2R5C, PPP2R5D, PPP2R5E, PPP3CA, PPP3CB, PPP3CC, PPP4R1, PPP4R2, PPP4R3B, PPP4R4, PPP5C, PPP6R1, PPP6R2, PPP6R3, PPRC1, PPWD1, PRAG1, PRAM1, PRAME, PRAMEF1,
PRAMEF11, PRAMEF12, PRAMEF4, PRB2, PRB4, PRC1, PRCC, PRCP, PRDM1, PRDM10, PRDM11, PRDM13, PRDM14, PRDM15, PRDM16, PRDM2, PRDM4, PRDM5, PRDM7, PRDM8, PRDM9, PREB, PRELP, PREP, PREPL,
PREX1, PREX2, PRF1, PRG2, PRG4, PRH2, PRICKLE1, PRICKLE2, PRICKLE3, PRICKLE4, PRIMPOL, PRKAA1, PRKAA2, PRKACA, PRKACB, PRKACG, PRKAG2, PRKAG3, PRKAR1A, PRKAR1B, PRKAR2B, PRKCA, PRKCB, PRKCD, PRKCE,
PRKCG, PRKCH, PRKCI, PRKCQ, PRKCSH, PRKCZ, PRKD1, PRKD2, PRKD3, PRKDC, PRKG1, PRKG2, PRKN, PRKRA, PRL, PRLHR, PRLR, PRMT2, PRMT2IP, PRMT3, PRMT5, PRMT6, PRMT7, PRMT8, PRMT9,
PRNP, PROC, PROCA1, PRODH2, PROKR1, PROKR2, PROM1, PROM2, PRORP, PROS1, PROSER1, PROSER3, PROX1, PROX2, PROZ, PRP4K, PRPF19, PRPF3, PRPF31, PRPF38B, PRPF4, PRPF40A, PRPF40B, PRPF6, PRPF8,
PRPH2, PRPS1, PRPS1L1, PRPS2, PRPSAP1, PRR11, PRR12, PRR14, PRR14L, PRR16, PRR21, PRR23A, PRR23B, PRR30, PRR5, PRR5L, PRRC2A, PRRC2B, PRRC2C, PRRG1, PRRG3, PRRG4, PRRT4, PRRX1, PRSS1,
PRSS12, PRSS16, PRSS23, PRSS3, PRSS35, PRSS36, PRSS48, PRSS50, PRSS54, PRSS55, PRTFDC1, PRTG, PRUNE1, PRUNE2, PRX, PRXL2A, PSAP, PSAT1, PSD, PSD2, PSD3, PSD4, PSEN1, PSEN2, PSG1,
PSG11, PSG2, PSG3, PSG4, PSG6, PSG8, PSG9, PSIP1, PSKH1, PSKH2, PSMA3, PSMA8, PSMB8, PSMC2, PSMC3, PSMC4, PSMC5, PSMC6, PSMD1, PSMD11, PSMD2, PSMD3, PSMD4, PSMD6, PSME4,
PSPC1, PSTK, PSTPIP1, PTAFR, PTAR1, PTBP2, PTBP3, PTCD1, PTCD2, PTCD3, PTCH1, PTCH2, PTCHD1, PTCHD3, PTCHD4, PTDSS1, PTDSS2, PTEN, PTER, PTGDR, PTGER2, PTGER3, PTGER4, PTGES3L-AARSD1, PTGFR,
PTGFRN, PTGIS, PTGR3, PTGS1, PTGS2, PTH1R, PTH2, PTH2R, PTHLH, PTK2, PTK2B, PTK7, PTN, PTOV1, PTPDC1, PTPN1, PTPN11, PTPN12, PTPN13, PTPN14, PTPN18, PTPN2, PTPN21, PTPN22, PTPN23,
PTPN3, PTPN4, PTPN5, PTPN6, PTPN9, PTPRA, PTPRB, PTPRC, PTPRD, PTPRE, PTPRF, PTPRG, PTPRH, PTPRJ, PTPRK, PTPRM, PTPRN, PTPRN2, PTPRO, PTPRQ, PTPRS, PTPRT, PTPRU, PTPRZ1, PTX3,
PUM1, PUM2, PUM3, PURG, PUS1, PUS10, PUS3, PUS7, PUS7L, PWP1, PWP2, PWWP2B, PWWP3B, PXDN, PXDNL, PXK, PXN, PXYLP1, PYCR1, PYGB, PYGL, PYGM, PYGO1, PYHIN1, PYROXD1,
PYROXD2, PZP, Q2LD45, Q6ZVU4, QARS, QKI, QRFPR, QRICH1, QRICH2, QRSL1, QSER1, QSOX1, QSOX2, QTMAN, R3HCC1L, R3HDM1, R3HDM2, RAB11FIP1, RAB11FIP2, RAB11FIP3, RAB11FIP5, RAB18, RAB19, RAB33A, RAB34,
RAB36, RAB37, RAB39A, RAB3B, RAB3C, RAB3D, RAB3GAP1, RAB3GAP2, RAB3IL1, RAB3IP, RAB40AL, RAB40B, RAB40C, RAB41, RAB8B, RABEP1, RABEP2, RABGAP1, RABGAP1L, RABGGTB, RAC1, RAD1, RAD17, RAD18, RAD21,
RAD23B, RAD50, RAD51AP1, RAD51AP2, RAD51C, RAD51D, RAD54B, RAD54L, RAD54L2, RADIL, RADX, RAE1, RAF1, RAG1, RAG2, RAI1, RAI14, RAI2, RALA, RALB, RALBP1, RALGAPA1, RALGAPA2, RALGAPB, RALGDS,
RALGPS1, RALGPS2, RALY, RALYL, RAN, RANBP10, RANBP17, RANBP2, RANBP3, RANBP3L, RANBP6, RANBP9, RANGAP1, RAP1GAP, RAP1GAP2, RAP1GDS1, RAPGEF1, RAPGEF2, RAPGEF5, RAPGEF6, RAPH1, RARA, RARB, RARG, RARS1,
RARS2, RASA1, RASA2, RASA3, RASAL1, RASAL2, RASEF, RASGEF1A, RASGEF1B, RASGEF1C, RASGRF1, RASGRF2, RASGRP1, RASGRP3, RASGRP4, RASIP1, RASL10B, RASSF2, RASSF4, RASSF5, RASSF6, RASSF7, RASSF9, RAVER1, RAVER2,
RB1, RB1CC1, RBAK, RBBP4, RBBP5, RBBP6, RBBP7, RBBP8, RBBP8NL, RBCK1, RBFOX1, RBL1, RBL2, RBM10, RBM11, RBM12, RBM12B, RBM14, RBM15, RBM15B, RBM17, RBM19, RBM20, RBM22, RBM23,
RBM24, RBM25, RBM26, RBM27, RBM28, RBM33, RBM34, RBM39, RBM4, RBM42, RBM44, RBM45, RBM46, RBM47, RBM5, RBM6, RBM7, RBMS3, RBMX, RBMX2, RBMXL2, RBMXL3, RBP3, RBPJ, RBPJL,
RBSN, RC3H1, RC3H2, RCBTB1, RCBTB2, RCC1, RCC2, RCE1, RCN1, RCOR1, RCOR2, RCOR3, RCSD1, RD3, RDH10, RDH11, RDH12, RDH8, RDX, REC114, REC8, RECK, RECQL, REDIC1, REG1A,
REG1B, REG3A, REG3G, REL, RELA, RELCH, RELN, REM1, REN, RENBP, REPIN1, REPS1, RERE, RERGL, RESF1, REST, RET, RETREG1, RETREG2, RETREG3, RETSAT, REV1, REV3L, REXO1, RFC1,
RFC4, RFC5, RFFL, RFPL1, RFPL2, RFPL3, RFPL4B, RFTN1, RFTN2, RFWD3, RFX1, RFX2, RFX3, RFX4, RFX5, RFX6, RFX7, RFXANK, RGL1, RGL2, RGL3, RGL4, RGMB, RGPD3, RGPD8,
RGS12, RGS14, RGS17, RGS18, RGS21, RGS22, RGS3, RGS4, RGS6, RGS7, RGS9, RGSL1, RHAG, RHBDD1, RHBDF1, RHBDF2, RHBDL3, RHBG, RHCE, RHCG, RHD, RHEB, RHO, RHOA, RHOBTB1,
RHOBTB2, RHOBTB3, RHOH, RHOJ, RHOT1, RHPN1, RHPN2, RIC1, RIC3, RIC8A, RIC8B, RICTOR, RIF1, RIGI, RIMBP2, RIMBP3, RIMKLB, RIMS1, RIMS2, RIMS3, RIMS4, RIN1, RIN2, RIN3, RING1,
RINL, RINT1, RIOK1, RIOK2, RIOK3, RIPK1, RIPK2, RIPK3, RIPK4, RIPOR1, RIPOR2, RIPOR3, RIT2, RLBP1, RLF, RLIM, RMC1, RMDN1, RMDN2, RMI1, RMND5B, RNASE10, RNASE11, RNASE13, RNASEH2A,
RNASEL, RNF10, RNF103, RNF111, RNF113A, RNF113B, RNF123, RNF130, RNF133, RNF135, RNF139, RNF14, RNF141, RNF145, RNF146, RNF148, RNF149, RNF150, RNF152, RNF167, RNF168, RNF169, RNF17, RNF180, RNF182,
RNF19A, RNF19B, RNF2, RNF20, RNF212, RNF213, RNF214, RNF216, RNF217, RNF220, RNF25, RNF31, RNF34, RNF38, RNF40, RNF41, RNF43, RNF6, RNF8, RNFT2, RNGTT, RNH1, RNMT, RNPEP, RO60,
ROBO1, ROBO2, ROBO3, ROBO4, ROCK1, ROCK2, ROR1, ROR2, RORA, RORB, RORC, ROS1, RP1, RP1L1, RP9, RPA1, RPA4, RPAP1, RPAP2, RPAP3, RPE65, RPF1, RPGR, RPGRIP1, RPGRIP1L,
RPH3A, RPIA, RPL10L, RPL3L, RPL5, RPL8, RPN1, RPN2, RPP25L, RPP38, RPP40, RPRD1A, RPRD2, RPS24, RPS6KA1, RPS6KA2, RPS6KA3, RPS6KA4, RPS6KA5, RPS6KA6, RPS6KB2, RPS6KC1, RPS9, RPSA2, RPTN,
RPTOR, RPUSD2, RPUSD4, RRAD, RRAGB, RRAGD, RRBP1, RREB1, RRH, RRM1, RRM2, RRM2B, RRN3, RRP12, RRP15, RRP1B, RRP36, RRP8, RRP9, RS1, RSAD1, RSAD2, RSBN1, RSBN1L, RSF1,
RSPH1, RSPH10B2, RSPH14, RSPH3, RSPH4A, RSPH6A, RSPH9, RSPO2, RSPO3, RSPRY1, RSRC1, RSRC2, RTCA, RTEL1, RTF2, RTKN, RTKN2, RTL1, RTL3, RTL4, RTL8A, RTL9, RTN1, RTN2, RTN3,
RTN4, RTN4IP1, RTP1, RTP5, RTTN, RUBCN, RUBCNL, RUFY1, RUFY2, RUFY3, RUNDC3B, RUNX1, RUNX1T1, RUNX2, RUNX3, RUSC1, RUSC2, RUSF1, RUVBL1, RUVBL2, RWDD1, RWDD2B, RXFP1, RXFP2, RXFP3,
RXRA, RXRG, RYR1, RYR2, RYR3, S100PBP, S1PR1, S1PR3, S1PR4, S1PR5, SACK1A, SACK1B, SACK1C, SACK1D, SACK1E, SACK1G, SACK1H, SACM1L, SACS, SAFB, SAFB2, SAG, SAGE1, SALL1, SALL2,
SALL3, SALL4, SAMD11, SAMD14, SAMD15, SAMD3, SAMD4A, SAMD4B, SAMD7, SAMD8, SAMD9, SAMD9L, SAMHD1, SAMM50, SAMSN1, SAMTOR, SANBR, SAP130, SAP30BP, SARDH, SARNP, SARS1, SARS2, SART3, SASH1,
SASS6, SATB1, SATB2, SATL1, SAXO1, SAXO2, SAXO6, SBF1, SBF2, SBK2, SBNO1, SBNO2, SBSPON, SCAF1, SCAF11, SCAF4, SCAF8, SCAI, SCAND3, SCAP, SCAPER, SCARA3, SCARA5, SCARB1, SCARB2,
SCARF1, SCARF2, SCCPDH, SCD, SCD5, SCEL, SCFD1, SCFD2, SCG2, SCG3, SCGB1D1, SCGN, SCIN, SCLT1, SCMH1, SCML1, SCML2, SCML4, SCN10A, SCN11A, SCN1A, SCN2A, SCN3A, SCN3B, SCN4A,
SCN5A, SCN7A, SCN8A, SCN9A, SCNM1, SCNN1A, SCNN1B, SCNN1G, SCO1, SCO2, SCP2, SCRIB, SCRN1, SCRN2, SCTR, SCUBE1, SCUBE2, SCUBE3, SCYL1, SCYL2, SCYL3, SDAD1, SDC2, SDC3, SDCBP2,
SDCCAG8, SDHA, SDHB, SDK1, SDR16C5, SDR9C7, SDSL, SEC13, SEC14L1, SEC14L3, SEC14L4, SEC14L5, SEC16A, SEC16B, SEC22A, SEC23A, SEC23B, SEC23IP, SEC24A, SEC24B, SEC24C, SEC24D, SEC31A, SEC31B, SEC61A1,
SEC61A2, SEC63, SECISBP2, SECISBP2L, SEH1L, SEL1L, SEL1L2, SEL1L3, SELE, SELENBP1, SELENON, SELP, SELPLG, SEMA3A, SEMA3C, SEMA3D, SEMA3E, SEMA3G, SEMA4A, SEMA4B, SEMA4C, SEMA4D, SEMA4F, SEMA4G, SEMA5A,
SEMA5B, SEMA6A, SEMA6C, SEMA6D, SEMA7A, SEMG1, SEMG2, SENP1, SENP2, SENP5, SENP6, SENP7, SEPHS1, SEPHS2, SEPSECS, SEPTIN1, SEPTIN10, SEPTIN11, SEPTIN14, SEPTIN2, SEPTIN3, SEPTIN4, SEPTIN6, SEPTIN8, SEPTIN9,
SERAC1, SERINC1, SERINC2, SERINC3, SERPINA1, SERPINA10, SERPINA12, SERPINA3, SERPINA4, SERPINA5, SERPINA7, SERPINB12, SERPINB13, SERPINB2, SERPINB3, SERPINB4, SERPINB5, SERPINB7, SERPINB8, SERPINB9, SERPINC1, SERPIND1, SERPINE1, SERPINE2, SERPINE3,
SERPINF2, SERPING1, SERPINH1, SERPINI1, SERPINI2, SERTAD4, SESN1, SESN2, SESN3, SESTD1, SETBP1, SETD1A, SETD1B, SETD2, SETD3, SETD5, SETD6, SETD7, SETDB1, SETDB2, SETX, SEZ6, SEZ6L, SEZ6L2, SF1,
SF3A1, SF3A3, SF3B1, SF3B2, SF3B3, SF3B4, SFI1, SFMBT1, SFMBT2, SFPQ, SFRP1, SFRP2, SFRP4, SFTPB, SFTPD, SFXN1, SFXN2, SFXN4, SFXN5, SGCB, SGCE, SGCG, SGCZ, SGIP1, SGK1,
SGK2, SGMS1, SGMS2, SGO1, SGO2, SGPL1, SGPP2, SGSH, SGSM1, SGSM2, SGSM3, SGTA, SH2B1, SH2D3A, SH2D3C, SH2D4A, SH2D4B, SH2D7, SH3BP2, SH3BP4, SH3BP5L, SH3GL1, SH3GL2, SH3GL3, SH3GLB1,
SH3GLB2, SH3KBP1, SH3PXD2A, SH3PXD2B, SH3RF1, SH3RF2, SH3RF3, SH3TC1, SH3TC2, SH3YL1, SHANK1, SHANK2, SHANK3, SHB, SHBG, SHC1, SHC3, SHC4, SHCBP1, SHCBP1L, SHE, SHF, SHH, SHISA2, SHISA3

Gene set: Carcinoma
